GO term: protein sumoylation
Species: Canis lupus familiaris
Database: Gene Ontology annotations
Description: The process in which a SUMO protein (small ubiquitin-related modifier) is conjugated to a target protein via an isopeptide bond between the carboxy-terminus of SUMO with an epsilon-amino group of a lysine residue of the target protein.
Identifier: GO:0016925
Synonyms: protein sumolation; small ubiquitin-related protein 1 conjugation; SUMO-protein conjugation; sumoylation
Parent terms: is a peptidyl-lysine modification; is a protein modification by small protein conjugation
Aspect: biological process
Evidence codes: IBA biological aspect of ancestor; IEA electronic annotation

Genes annotated directly (3):
- LOC491788 (small ubiquitin-related modifier 1-like): involved in, IBA
- SUMO1 (small ubiquitin like modifier 1): involved in, IBA
- UBA2 (ubiquitin like modifier activating enzyme 2): involved in, IEA; IBA

Genes annotated directly: involved in, IEA (11):
SAE1, TRIM28, ZMIZ2, A0A8I3NL08, PIAS4, PIAS3, RNF212B, RNF212, NSMCE2, ZNF451, PIAS1

Genes annotated directly: involved in, IBA; IEA (5):
- CBX4 (chromobox 4)
- PIAS2 (protein inhibitor of activated STAT 2)
- SUMO3 (small ubiquitin like modifier 3)
- TOPORS (TOP1 binding arginine/serine rich protein, E3 ubiquitin ligase)
- ZMIZ1 (zinc finger MIZ-type containing 1)
